MG(0:0/15:0/0:0)
Homo sapiens, Harmonizome dataset HMDB Metabolites of Enzymes

Link: http://www.hmdb.ca/metabolites/HMDB11532
Set type: metabolite
Association: protein-metabolite associations by manual literature curation
Measurement: association by literature curation

Genes (8):
ACP6 AGK ENPP6 LIPE MGLL MOGAT1 MOGAT2 MOGAT3
